Organism: Caenorhabditis elegans
Source: WormEnrichr library GO Cellular Component 2018
Set type: genes annotated to a Gene Ontology cellular component

Genes (48):
- act-2 (Actin-2)
- act-3 (Actin-3)
- act-4 (Actin;Actin-4)
- aipl-1 (Anaphase-promoting complex subunit 4-like WD40 domain-containing protein)
- alp-1 (LIM zinc-binding domain-containing protein;PDZ and LIM domain protein Zasp)
- arp-1 (Actin)
- arp-11 (Actin-related protein 10)
- atn-1 (Alpha-actinin, sarcomeric)
- B0280.2 (uncharacterized protein)
- C06C3.3 (Doublecortin domain-containing protein)
- C31C9.6 (WH1 domain-containing protein)
- cap-1 (F-actin-capping protein subunit alpha)
- cap-2 (F-actin-capping protein subunit beta)
- cas-1 (Adenylyl cyclase-associated protein;C-CAP/cofactor C-like domain-containing protein)
- cas-2 (C-CAP/cofactor C-like domain-containing protein)
- dnc-1 (Dynactin subunit 1;Dynein associated protein domain-containing protein)
- dnc-2 (putative dynactin subunit 2)
- dnc-3 (DyNactin Complex component)
- dnc-4 (Dynactin subunit 4)
- dnc-5 (Dynactin subunit 5)
- dnc-6 (Dynactin subunit 6)
- exc-5 (DH domain-containing protein)
- F15G9.1 (Suppressor protein SRP40)
- feh-1 (Amyloid beta A4 precursor protein-binding family B member 2-like;Protein Fe65 homolog)
- fln-1 (Calponin-homology (CH) domain-containing protein;FiLamiN (actin binding protein) homolog)
- gsnl-1 (Gelsolin-like protein 1)
- lev-11 (Levamisole resistant protein 11;Tropomyosin;Tropomyosin isoforms a/b/d/f;Tropomyosin isoforms c/e)
- lgl-1 (Lethal giant larvae homologue 2 domain-containing protein)
- mlc-5 (Myosin-2 essential light chain)
- nab-1 (Neurabin-1)
- pat-6 (Paralyzed arrest at two-fold protein 6)
- pkc-3 (Protein kinase C-like 3)
- plst-1 (Calponin-homology (CH) domain-containing protein)
- plx-1 (Sema domain-containing protein)
- rpi-1 (Protein rpi-1)
- twf-2 (Twinfilin)
- unc-115 (Actin-binding lim zn-finger protein limatin involved in axon guidance)
- unc-22 (Twitchin;non-specific serine/threonine protein kinase)
- unc-60 (Actin-depolymerizing factor 2)
- unc-78 (Actin-interacting protein 1)
- unc-87 (Protein unc-87)
- unc-94 (Tropomodulin)
- vab-8 (Kinesin-like protein vab-8)
- W07G1.1 (Doublecortin domain-containing protein)
- wip-1 (WH2 domain-containing protein)
- wsp-1 (CRIB domain-containing protein)
- Y65B4A.4 (uncharacterized protein)
- zyx-1 (Zyxin)

Set: actin cytoskeleton (GO:0015629)
